Organism: Homo sapiens
Source: Harmonizome dataset COSMIC Cell Line Gene CNV Profiles
Set type: cell line
Association: gene-cell line associations by copy number variation of gene across cell lines
Measurement: copy number variation by microarray

High copy number (14):
- BHLHE41 (basic helix-loop-helix family member e41)
- RASSF8-AS1 (RASSF8 antisense RNA 1)
- RASSF8 (Ras association domain family member 8)
- MIR4302 (microRNA 4302)
- SSPN (sarcospan)
- ITPR2 (inositol 1,4,5-trisphosphate receptor type 2)
- LINC00477 (long independently transcribed non-coding RNA 477)
- SOX5 (SRY-box transcription factor 5)
- LINC02909 (long independently transcribed non-coding RNA 2909)
- BCAT1 (branched chain amino acid transaminase 1)
- IRAG2 (inositol 1,4,5-triphosphate receptor associated 2)
- ETFRF1 (electron transfer flavoprotein regulatory factor 1)
- DNAI7 (dynein axonemal intermediate chain 7)
- KRAS (KRas proto-oncogene, GTPase)

Low copy number (3):
PTGER3, RERE, CROCC

Gene set: H2869
cell line derived from -666 (Catalogue of Somatic Mutations In Cancer)
